# D-gluconate degradation

Organism: Saccharomyces cerevisiae
Source: YeastCyc, ConsensusPathDB

Genes (1):
YDR248C
